Organism: Bos taurus
Source: Gene Ontology annotations
Aspect: biological process
Evidence codes: IEA electronic annotation; ISS sequence or structural similarity

Genes annotated directly (6):
- SHMT2 (serine hydroxymethyltransferase 2): involved in, IEA; ISS
- MTG2: involved in, IEA
- MTG1: involved in, ISS
- ALKBH1 (alkB homolog 1, histone H2A dioxygenase): involved in, IEA
- NSUN3 (NOP2/Sun RNA methyltransferase 3): involved in, ISS; IEA
- TACO1 (translational activator of cytochrome c oxidase I): involved in, IEA

Further genes annotated to more specific terms (13):
UQCC2, SLC6A6, RPUSD4, MPV17L2, COA3, RPUSD3, FASTKD3, RMND1, NGRN, MALSU1, TRUB2, NFAT5, C1QBP

GO term: regulation of mitochondrial translation
Any process that modulates the frequency, rate or extent of the chemical reactions and pathways resulting in the formation of proteins by the translation of mRNA in a mitochondrion.
Identifier: GO:0070129
Synonyms: regulation of mitochondrial protein anabolism; regulation of mitochondrial protein biosynthesis; regulation of mitochondrial protein formation; regulation of mitochondrial protein synthesis
Parent terms: is a regulation of translation; is a regulation of mitochondrial gene expression
Regulates: regulates mitochondrial translation
Child terms with annotated genes: negative regulation of mitochondrial translation (1); positive regulation of mitochondrial translation (13)
